# One Carbon Metabolism

Organism: Mus musculus
Source: miEAA, miRPathDB WikiPathways mature

microRNAs (6):
mmu-miR-143-5p, mmu-miR-345-5p, mmu-miR-29a-3p, mmu-miR-6974-3p, mmu-miR-3110-3p, mmu-miR-29b-3p
